Organism: Homo sapiens
Source: Gene Ontology annotations
Aspect: biological process
Evidence codes: IDA direct assay; IEA electronic annotation; IMP mutant phenotype; ISS sequence or structural similarity

Genes annotated directly (9):
- FHL1 (four and a half LIM domains 1): involved in, IDA PMID:18281375
- GJA5 (gap junction protein alpha 5): involved in, IMP PMID:22247482; IMP PMID:23348765
- MIR26A1 (microRNA 26a-1): acts upstream of, IMP PMID:23543060
- SCN10A (sodium voltage-gated channel alpha subunit 10): involved in, IMP PMID:20062061; IMP PMID:21041692; IEA
- SCN1B (sodium voltage-gated channel beta subunit 1): involved in, IMP PMID:19808477; IMP PMID:22247482
- SCN2B (sodium voltage-gated channel beta subunit 2): involved in, IMP PMID:19808477
- SCN3B (sodium voltage-gated channel beta subunit 3): involved in, IMP PMID:21051419; IEA
- SCN5A (sodium voltage-gated channel alpha subunit 5): involved in, IMP PMID:19167345; IMP PMID:22247482; IEA
- TBX5 (T-box transcription factor 5): acts upstream of positive effect, ISS

GO term: regulation of atrial cardiac muscle cell membrane depolarization
Any process that modulates the establishment or extent of a membrane potential in the depolarizing direction away from the resting potential in an atrial cardiomyocyte.
Identifier: GO:0060371
Synonyms: regulation of atrial cardiac muscle cell depolarization; regulation of atrial cardiomyocyte membrane depolarization
Parent terms: is a regulation of membrane depolarization
